SUN3 (Homo sapiens): relations recorded in curated interaction databases

SUN3 interacts with ADGRL3 (BioGRID) [PMID 33961781]; GAS6 (BioGRID) [PMID 33961781]; LAPTM4A (BioGRID) [PMID 33961781]; PCYOX1L (BioGRID) [PMID 33961781]; TBC1D9 (BioGRID) [PMID 33961781]; XYLT2 (BioGRID) [PMID 33961781].